Organism: Homo sapiens
Source: ChIP-Atlas target genes
Method: ChIP-seq peaks within 1 kb of the transcription start site, averaged over public experiments; at most 1,000 genes are listed

Genes ranked by mean peak score (1000):
NPAS4, XKR7, IQSEC3, CELSR3, HTR5A, RAB37, MTRNR2L2, L1CAM, RANBP3, CHGB, GLRA1, CPLX2, MTRNR2L8, BARHL1, EPHA10, HES3, STX16, LHFPL5, SNAP25, ABCC6, MAPK8IP2, SRRM3, SCRT1, CCDC92B, GCFC2,
SCRT2, NTSR2, RABGGTA, CHGA, EIF4A3, HBQ1, CHRM4, PSMF1, EPM2A, NME1-NME2, NME1, ANKRD36, PTPRS, CHRNB2, MED23, KLF11, DPY19L4, MMP24, RBM28, CDIP1, PTPRN, ANK1, NPPB, UBE2Q1, HPCA,
NSFL1C, DHRS4L2, KCNK12, TIGD1, EIF4E2, HEMK2, STX18, LRRC59, TBC1D13, PMS2, AIMP2, SLC7A6OS, PRMT7, NBPF1, DCP1A, VGF, TMEM242, HDAC2, PCNA, METTL9, DTD2, H4C12, DNAJC6, HECTD1, KATNA1,
RSPH3, POLR2J3, IPO4, HM13, AATF, POLR3E, LEMD3, ENOSF1, NAGK, NHLRC1, UNC80, GTF3C3, TMEM181, OGDHL, BRMS1L, COMMD1, MFF, LOC112694756, FRA10AC1, SCFD1, NDUFAB1, RAD54L2, NEURL2, CTSA, RNF130,
PMVK, GRM1, HMGA1, ALKBH2, SLBP, RFC1, ANKRD36C, SEZ6, CNPY3, PLEKHM3, SLC25A21, USP14, TSEN54, TRIP4, CASKIN2, COPS7B, SLC39A3, HES6, CPSF1, REX1BD, DUS1L, PRKRA, PJVK, CDK5RAP1, SAR1B,
STK25, MARCHF4, SLC12A5, POLR2C, PET117, KAT14, AIP, SLC25A10, ZGPAT, ARFRP1, LDHA, RABL2B, CERS6, WTAP, SOD2, PYGB, SRSF6, C14orf119, ACIN1, ODC1, PRMT5, NOC3L, KANSL3, CCT4, MRPL44,
WASHC1, TTC4, PEX3, ADAT2, SLC35A3, OPRM1, FUS, PLD6, DDX1, ACTR5, WDR35, TMEM18, PUM2, DCAF10, ACSL3, MTF2, KDM3A, TSPAN10, SST, NPLOC4, NAA20, INTS12, GSTCD, ANAPC11, ALYREF,
THOC3, RPS7, TINF2, ZCCHC7, DYNLT2, NANP, ERMARD, TM9SF1, TEFM, LRRC37A3, GEMIN7, ANKAR, SNRPB2, PHF3, CCDC83, TTPAL, PDE1C, ATIC, PRKDC, MCM4, ALG1, SURF6, NDUFAF1, LMCD1, FITM2,
TSEN15, HS3ST2, GMCL1, CCDC107, CASC3, CWC25, OPA1, FAAH, CIAO3, XKR9, STK4, LACTB2, CKLF-CMTM1, CKLF, HDAC4, SCGN, CPNE4, MRPL3, COG7, CACYBP, SAYSD1, PHF1, SLC35F5, NUF2, G6PC3,
EFTUD2, CMTR2, DNAAF19, PTP4A2, USPL1, NDUFAF5, HMGB1, ESF1, AAR2, ZNFX1, H3C3, AKAP10, H4C11, DHDDS, ABCA3, UTP11, TUBGCP3, NSUN5, SEC23A, MRM3, GLOD4, ERLEC1, E2F6, ASB3, COPS7A,
RANBP2, NDUFS7, MRPL40, HIRA, GTF3A, C17orf75, ZNF23, XYLB, EIF2B3, CSTF1, AURKA, TSFM, THUMPD1, STMN3, CCDC88A, TMEM106B, PCYOX1, NUBP1, NRL, POLE4, FANCL, RAB5IF, H4C15, H4C14, EFCAB13,
VPS16, RAP2B, PCED1A, GPN2, GDI2, PTDSS1, MTERF3, MEX3D, VTA1, RBM18, NMBR, MRRF, COQ9, CIAPIN1, ATP5F1E, AGPS, MRPL21, IGHMBP2, TMEM230, FAM227B, DTWD1, ARL2BP, UBE2D3, THNSL1, SNRPB,
CISD2, USP4, TMEM222, PIK3R3, LRP2BP, GINS1, EVI5, BICDL1, ANKRD37, SPOP, CEP295, WASHC2C, FAN1, TOMM5, SMARCD2, PDRG1, CUL9, CPPED1, EBAG9, PSMD12, IKZF3, CLEC16A, MRPS5, LDAH, COPS8,
RETSAT, PTPN2, BUD13, ZC3H6, PSMD3, PGRMC2, MRS2, GTF2H2C_2, BMS1, TATDN3, NXF1, NSL1, CENPA, RMND5A, GTF2H2C, VWC2L, RAD50, LARP1, DMAP1, AGL, MRTFB, EXOC2, EAPP, CEP131, CDC16,
TMA16, SLC44A1, MARCHF8, FMNL3, DCAF8, TOP1, RBL1, NDUFS3, KBTBD4, GTF2IRD2B, E2F3, DDX18, GATAD2A, ERCC6L2, ADISSP, CHD8, CCNC, UCKL1, UBOX5, SGF29, HEATR5A, FASTKD5, TOMM22, TBL3, SF3A2,
PLEKHJ1, C10orf88, ZNF337, ZNF219, TASOR, PCMTD2, KDM1A, DHRS4, PGBD2, KIF16B, AP3S2, SUMF2, SMG1, RBM15B, PKP4, PIGU, RPL31, G2E3, TIMCC, FAM120B, CLN5, AP1G2, SNAP47, JMJD4, H2AX,
ESCO1, BCL7B, SCAPER, PRICKLE4, MOB4, FRS3, C6orf136, ZNF292, XPO5, PRDX1, POLH, ZBTB9, TOB1, SSNA1, ARL6IP1, ANAPC2, ZSWIM7, TTC19, SDHAF3, APMAP, UGGT1, SLC7A5, SIK2, SCO1, GFPT1,
ADPRM, AHI1, TRMT6, TOP3B, PDIA3, MCM8, HEXA, GARS1, SLX9, EIF2S2, COMMD2, SOS1, FAM133B, DRG2, COPS6, CDK5RAP3, ABCF1, SEH1L, HAAO, CD320, SF3A3, LTV1, LATS1, LANCL1, IARS1,
CPS1, CFAP20, TRIM8, PEX39, AGK, PARP9, NOP14, GRK4, GINS3, FBXO33, DTX3L, VRK2, STAT3, COQ7, CNPPD1, TCFL5, SPATC1L, DNAJA2, LUC7L, KRI1, ATP5MC2, WDFY1, TMEM186, PMM2, NT5C,
EPOP, DCAF11, ANO10, ABHD5, ZNF341, ROMO1, P4HB, NFS1, MTHFD1L, TULP3, TUBD1, RPS6KB1, RNF149, PHF20, PCNX4, TRIM27, RNASEH1, MAP1LC3B, FBXO31, ADPRS, SSBP1, RUSF1, PLPBP, MRPL58, GCA,
RPS15, RPL37, PELI1, NPRL2, MARCHF7, CYB561D2, CUL7, CTR9, ABHD12, SETD6, NDUFC2-KCTD14, NDUFC2, KIAA1958, HSDL2-AS1, ACAD9, RBM12, BLTP2, CPNE1, CLK1, UBQLN1, TRDMT1, SUMO1, SCAND1, MAP2K2, FAM228B,
ATRN, SRPK1, SLC25A13, SDHAF1, PRMT2, EBPL, TM2D3, THOC1, RGPD8, RGPD6, RGPD5, FAAP20, CFDP1, CALM2, TMX4, TMEM169, SLC30A6, PECR, OXSM, NGLY1, NCOA5, LENG8, CYP27A1, DCPS, CNTRL,
C5, MTG1, MIA2, METTL5, EEF2K, CPQ, ASNSD1, ASDURF, NOL7, NAT10, GID8, DIDO1, CYBC1, IFT38, C6orf89, BIRC2, UBFD1, SGTA, PSMG4, PMS1, ORMDL1, EIF2D, EARS2, DUS2, DDX28,
CLCN7, CCNL1, WFDC3, RBM45, POLR3G, NOL11, MBLAC2, DNTTIP1, DNAH14, PIKFYVE, MRPS2, HNRNPH1, PIERCE1, ZBTB45, MVD, HLCS, DNAJC9, TSN, SPRYD4, RUVBL1, PSMD7, PSMD6, METTL3, GPHN, EEFSEC,
DHX40, CDCA7, C19orf53, ARL4D, ANKRD36B, SDR39U1, NID1, WDR74, SRSF2, SNX5, MKS1, MGME1, MFSD11, LRP12, AURKAIP1, WDR36, GXYLT1, FANCA, SRP54, PPP4R3A, DR1, DIABLO, BIRC6, ABT1, FAABTP,
TFRC, RBBP9, PEDS1-UBE2V1, PEDS1, HEXIM1, DSTYK, ATXN2L, ATG10, TRMU, SNX17, SERINC3, NOB1, MTHFD2, IFNGR1, EIF2B4, ASL, RHBDD2, PCIF1, NDUFA6, MRPS23, BCL7C, TUBG2, TRMT61B, PBLD, MTIF2,
HNRNPH3, GEMIN2, EEF2KMT, ZNF770, XRRA1, TCAIM, SPCS2, PGAM5, KPNB1, ZNG1E, ZNG1C, AARS2, XRN2, KIAA1586, DDX46, CTNNBL1, CRLS1, SC5D, EZH1, EIF3C, ZNF593, TMEM248, RWDD1, RPS3A, PIGO,
MRPL39, MAT2A, EDC4, C1orf232, VPS4A, TMEM131, SF3B5, RPL10A, NCBP3, LRCH3, ING5, DSN1, TAMM41, SNF8, RRN3, RBSN, NCKIPSD, KCNB1, HSPA9, DTX2, CCAR2, TTI1, RPS15A, RPRD1B, PARK7,
LAMTOR5, HEATR5B, GPATCH11, GORASP2, AGMAT, ZNF84, TIMM21, MOGAT1, MDP1, FOXRED2, FBXO15, EXD2, ARHGDIA, MYLIP, ZFP1, YAE1, BPTF, TMX1, PSMD9, ITSN2, HPD, CCNDBP1, ZNF248, TP53I3, RPL12,
NOTCH2NLC, MAP3K8, LRSAM1, IFNAR1, UGGT2, PNPT1, STAM2, SECISBP2, MFSD1, CRNKL1, CFAP61, USP42, THUMPD2, SRRD, RANBP6, HPS4, HDDC2, ESYT3, COCH, BOD1L1, WASHC2A, USP31, TOMM34, TBC1D19, RABGEF1,
PDCD2, LZTR1, H2BC8, H2AC8, CIMIP6, BAIAP2, ARFGAP3, AKAP7, TIPARP, STARD7, SEC13, PARN, PARL, AP5S1, RPL37A, RMDN2, FEM1C, ACTL6B, PHOSPHO2, MRPL12, KIF2A, KCTD18, ITFG2, HHIPL1, ERCC4,
DDIT4, CCDC85C, CFAP210, KIZ, IMMT, FOXQ1, DNAJC27, CNEP1R1, CEP83, ATP7B, ANKEF1, AMMECR1L, ALG11, ZFR, RIOK1, MTCH2, MORN2, ENO1, DHX57, DENND6A, CAGE1, ARL14EP, WASL, SULT6B1, RPIA,
RAB10, MESP2, MC1R, HSF4, CEBPZOS, ADK, ZCCHC9, WDR45B, TMX3, EXD1, CHP1, CCDC102B, VPS36, TTLL4, TAB1, SOD1, OLA1, NEU4, MAPK1IP1L, AGGF1, SCAND3, PRKAR1B, NUCLEOLIN, L3HYPDH, JKAMP,
EIF3CL, ZNF473, VRK3, STEAP1, SRGAP1, MRPL27, ITGAV, FAM162A, ENTPD6, EME1, MIX23, C2CD5, VAC14, SMIM26, PTP4A1, NOP9, LRRC58, GDAP1, DHRS1, ZNF696, TRAF6, TMEM250, RAG1, NOMO2, CCDC43,
BBS5, SPAG16, RSL1D1, PLLP, NELFA, MRPS31, MRPL24, MIPOL1, IPO13, HPS5, GTF2H1, FRG1, SLC39A13, NGDN, NCOA3, ALKBH3, ZNF786, ASCC3, ARL17B, ARL17A, ZNF843, ZNF721, SNRNP200, PYURF, POLR1B,
PIGY, PIGG, NUP62, IL4I1, HERC3, GRIA2, DNMT3A, ATF5, YTHDF1, UBE2V2, SUGP2, RBM14-RBM4, RBM14, PFN4, MPHOSPH6, DIMT1, ARMC6, ZFP30, TOB2, SUGCT, WHR1, PLS1, NT5DC1, MPLKIP, GAN,
FNTA, EXOSC6, DXO, LANCL2, KNOP1, COX18, CBX1, ZCCHC3, SEC14L1, ICE2, CRH, C1orf53, AKAP9, FAM177A1, USP15, RPS20, POMZP3, LOC389831, FER, ACTL6A, SLX1B, SLX1A, MBIP, MAGEF1, CEP192,
CDKN2AIP, BRF2, BOLA2B, BOLA2, RPS6, MTX2, FERMT1, PPA2, NIP7, NFKBIA, MET, COG8, HAPSTR1, B3GAT2, ZFYVE27, RNF43, PCID2, CUL4A, BTF3, ZNF589, ZNF549, ZC3H14, ATP6V1C1, ASB6, UBAP2L,
STT3B, DYNLT1, CRYM, CENPBD1P, LTAP1, ARID5B, ZNF180, TGFBI, TF, SRSF7, NET1, MTCH1, FOXJ3, FAM149B1, ECD, AHCY, ADAM17, REXO4, ZSCAN9, RAE1, MRNIP, DHRS4L1, TM2D1, MEIS1, ITGB1BP1,
EEF1AKMT1, CPSF3, C15orf40, TRMT11, TRIM44, RIF1, PPP4R3B, PPP1R3C, COG6, TIMELESS, SUPT7L, SLC4A1AP, MED31, HSPE1-MOB4, HSPE1, HSPD1, FH, C17orf100, ZNF26, TBCD, SIAH1, PPM1G, PPARD, NABP1, INPP1

Factor: ZNF234 (zinc finger protein 234)
